Organism: Homo sapiens
Source: Enrichr library GlyGen Glycosylated Proteins 2022
Set type: proteins carrying a glycan
Resource: https://www.glygen.org/

Genes (23):
- ORM2 (orosomucoid 2)
- SERPINA3 (serpin family A member 3)
- NRCAM (neuronal cell adhesion molecule)
- APOD (apolipoprotein D)
- LYVE1 (lymphatic vessel endothelial hyaluronan receptor 1)
- AXL (AXL receptor tyrosine kinase)
- HPX (hemopexin)
- LPA (lipoprotein(a))
- HRG (histidine rich glycoprotein)
- LAMB1 (laminin subunit beta 1)
- MMRN2 (multimerin 2)
- HP (haptoglobin)
- CFH (complement factor H)
- LAMA2 (laminin subunit alpha 2)
- CDH5 (cadherin 5)
- SEZ6L2 (seizure related 6 homolog like 2)
- FETUB (fetuin B)
- ADGRL4 (adhesion G protein-coupled receptor L4)
- SEMA4B (semaphorin 4B)
- CSF1R (colony stimulating factor 1 receptor)
- FCGBP (Fc gamma binding protein)
- TREML2 (triggering receptor expressed on myeloid cells like 2)
- HOXB3 (homeobox B3)

Set: G89205CJ
